Organism: Homo sapiens
Source: Probes & Drugs

Targets (6):
- CYP1A2 (cytochrome P450 family 1 subfamily A member 2): biochemical pActivity 4.95
- CYP2C19 (cytochrome P450 family 2 subfamily C member 19): biochemical pActivity 5.95
- KMT2A (lysine methyltransferase 2A): biochemical pActivity 4.65
- MAPT (microtubule associated protein tau): biochemical pActivity 4.9
- MEN1 (menin 1): biochemical pActivity 4.65
- RORC (RAR related orphan receptor C): biochemical pActivity 5.2

Compound: PD233973
